Organism: Rattus norvegicus
Source: Gene Ontology annotations
Aspect: molecular function
Evidence codes: IBA biological aspect of ancestor; IEA electronic annotation; ISO sequence orthology

Genes annotated directly (1):
- Hibch: enables, IEA; IBA; ISO

GO term: 3-hydroxyisobutyryl-CoA hydrolase activity
Catalysis of the reaction: 3-hydroxy-2-methylpropanoyl-CoA + H2O = CoA + 3-hydroxy-2-methylpropanoate.
Identifier: GO:0003860
Parent terms: is a short-chain fatty acyl-CoA hydrolase activity
